Disease: Behr syndrome
Species: Homo sapiens
Database: GenCC gene-disease validity submissions
Identifier: MONDO:0008858

Genes (1):
- OPA1 (OPA1 mitochondrial dynamin like GTPase): strong (autosomal recessive, Labcorp Genetics (formerly Invitae)) PMID:21636302 PMID:25012220; strong (autosomal recessive, G2P) PMID:25012220 PMID:25146916; supportive (autosomal recessive, Orphanet) PMID:35741767
